Organism: Homo sapiens
Source: Harmonizome dataset Pathway Commons Protein-Protein Interactions
Set type: interacting protein
Association: protein-protein associations from low-throughput or high-throughput protein-protein interaction data
Measurement: association by data aggregation

Genes (1241):
HSPA6, NSUN5, PLS1, PSMD7, CHEK1, WDR18, PRKAB1, KLC2, ANXA11, TNPO1, HAT1, EIF2B3, MCM2, TANC2, AHCY, UBE2M, HLTF, SPECC1L, ATP2B1, CPSF3, PUM1, RACK1, STX18, DCTN2, ERLIN1,
SRPRA, TRAPPC4, CHERP, ERCC1, GNA12, ORC2, AKT1S1, KIF20B, TUBA4A, VDAC2, EIF3B, LRP10, MYO15B, CNOT3, TUBB1, GTF3C5, IKBIP, ADCY5, EIF5B, IQGAP3, SEL1L, OPTN, CSNK1A1L, PDCD6, BCAS2,
SAR1A, NEXN, TRUB1, TPP1, CYFIP2, RAB11B, SEPTIN8, MED12L, SYMPK, DNMBP, STK24, DYNC1I2, SEC22B, XPOT, RPS6KA3, UCHL5, MSH6, MARK2, PNN, LGALS3BP, VPS16, SLC7A5, TFRC, MARS1, KARS1,
TWF1, ANXA2, XPO1, DEPDC7, SFXN3, ACAP2, PRR4, VPS29, EIF3G, ATP6V1D, CCT3, PPP1CB, COPG2, NRDC, EPPK1, ANXA1, GAA, SCCPDH, CHP1, COG3, ELAVL1, GNAO1, ADCY8, PARVB, RANBP17,
SCRIB, ATG5, RABEP1, FAR1, ACTN2, CTPS2, HCN1, VPS25, EPB41L2, WASF2, NAPG, HNRNPF, ETF1, PTBP3, ORC3, PARVA, GPS2, STAMBPL1, ARHGEF10L, HDAC1, OPLAH, TRIP13, DDX41, YEATS4, SCARB2,
TUBGCP2, PFKL, SCAMP2, SCFD2, RAB19, OTULINL, ATP6V1B2, NELFB, PCM1, PSMC3, XPO7, NIPBL, PPP1R12A, DYNC1H1, UBA1, BRD7, RALY, SSBP1, UPF1, DPYSL2, USP15, NIBAN2, FANCD2, ELF2, PRKAG1,
VPS35, XRCC4, RABL6, CTNNA1, IKBKB, MAGEE2, IQGAP2, SDHA, ZFPL1, PTPN1, TPX2, MDN1, CLTC, GALK1, SMC1A, SEC23A, ATP1A2, NRBP1, RANBP2, HCFC1, SCAF8, KIF1A, RUVBL1, XRCC5, LAMP1,
ACLY, PAICS, SNX1, RBM7, TRIM21, SENP3, STX3, ARHGAP4, AGK, CPSF6, SMARCB1, RPL24, CTNND1, STXBP3, ZW10, SVIL, RAB5A, GNG12, GNB3, CLTA, RPS6KB2, RRAS2, SREK1, PDIA6, CAB39,
PSMC1, PSMD3, SURF4, ATP2B2, NCAPG, IPO9, HAUS5, LIN7C, VPS18, RFC2, PPP5C, RCOR1, NIBAN1, ANXA4, RPL31, HAUS6, DOCK6, PDS5A, PABPC3, RSF1, RAB33B, PIN1, HARS1, TXLNA, EIF3H,
ARRB1, ITPK1, LYN, UBE2N, CDC20, HNRNPR, HBS1L, RBM4, DNM1L, ADCY6, ATP1A3, PSTPIP2, HNRNPH1, ROCK2, ADCY3, ERLIN2, NUP93, GTPBP1, RHEB, ABR, IDH1, CHMP1B, ZMPSTE24, ACTN3, TIMM50,
GTF3C2, RPL22, PTGIR, BEGAIN, ERGIC3, ADCY4, FERMT1, DDX3X, STARD5, DST, MTA2, SNRPA, BAZ1A, ECSIT, PPM1D, TOM1, CPNE1, MAPK8IP3, CNOT11, SNW1, VPS33B, SRP68, BUB1B, HSP90AA2P, ALDH1L2,
DUSP3, LAS1L, PRKCD, NCOR1, PRKAR2B, GNAQ, CSNK1A1, VPS28, ANXA3, ARL6IP1, TRAPPC3, ABCD1, CCT5, ELP1, JAK1, DDX47, PLRG1, SF3A1, PHB1, TJP1, PTBP1, HSPA5, BTAF1, EXOC3, TMPO,
PELO, CDC37, PSMD11, DMAP1, EIF3D, AP3B1, RTN4RL2, SCAMP3, COPG1, MAPK7, NDC80, FRMPD3, IPO5, LGMN, DHX15, PHGDH, CDK5, CDK9, DDX39A, WDR33, SHC1, PARP1, RAB8A, ARID1A, PDLIM7,
STX12, ANLN, PRPF6, THRAP3, CDC16, PPP1CA, EXOC4, DDX17, KCTD12, OGDH, SWAP70, SHROOM3, PRPF8, SNAPC4, GNAL, RAB43, LMO7, SSUH2, UBA5, OGDHL, CBX1, CPT1A, UNC45A, COPB2, RBM45,
PAK4, KIF2C, ACOT11, ZC3HC1, GOLGB1, HNRNPD, VIPR1, SPTBN1, EIF4A1, USO1, LIMS1, HCN4, ATP5F1B, RAB5C, ADCY10, TUBGCP3, ANAPC7, AURKB, RIC8A, SFT2D3, ATP6V1H, ARHGEF7, KIF5C, RAD18, RAB7A,
EIF4G2, ATP1A4, UBD, PCBP2, PSMC4, KPNB1, VPS36, NRAS, RNPEP, IARS1, CNOT12, RPS6KA2, NAT10, CLGN, EEF2, RAB35, CCT2, CDC42BPB, AP1B1, FNBP1L, XRN2, PLEKHA2, ILF2, PLEK2, SGK3,
FAF1, RAC1, KIF4A, SF3B2, NUDT21, PLEKHH1, PPP1R9B, SNF8, PACSIN3, SYK, TNFAIP8, RIF1, APEH, ALAD, EIF2B5, VAV2, SCFD1, MELK, PPP2CA, IPO7, PPP2CB, CASK, SNRNP40, RBMX, HIP1R,
TEC, RBBP7, SRP72, KIFC1, WASHC2A, IST1, HSP90AA1, DNM2, CDC23, DDX6, MACF1, SUPT16H, ILKAP, PSMD6, SLC25A13, TUBA1C, ANAPC2, SYNJ2BP, SNRPA1, WDR77, TJP2, AFG2A, MYO7B, EXOC8, U2SURP,
CALM1, HNRNPA1L2, ZWILCH, ARCN1, GFPT2, SNX2, GCN1, PLEC, BLOC1S6, FEN1, OXSR1, STX16, PPP2R2A, SHB, RAD50, CDK4, TBL1XR1, PIK3R1, CHMP5, SART1, EXOC2, CHMP2A, U2AF2, ATP6V1C2, ACTR1A,
LRWD1, HIRA, HTT, LRRC1, RPS6KA4, BCLAF1, CCT8, NCKAP1L, PKN2, HSPD1, GNB4, CPSF7, PLK1, SDF4, MVP, EIF4A3, CKAP5, DNM3, TUBB4B, EWSR1, ENAH, SHMT2, RALA, TPR, STAT1,
TLN1, ABCG2, RBBP4, LRRC40, MPP2, TARDBP, POLR3E, DGKQ, EIF2D, CAND1, ATP2A1, SEPTIN14, CDC27, TLN2, KHDRBS1, GART, LRPPRC, CYRIA, PCK1, EEF1A1, DNAJC9, LRCH4, HLA-A, TCP1, ARAP1,
FDFT1, PSMD1, MYH9, CHMP1A, POLD1, EPB41L3, PLS3, GATAD2A, COPZ1, CARD10, GRK3, ACTR2, SQOR, GAPDH, GIGYF2, DNM1, CYFIP1, SMAD4, ZFYVE1, UBL4A, RFC4, EIF4G3, GNAI2, PRKACA, PLAA,
COPE, TRRAP, DRG1, USP24, RPA2, PITPNA, PRKAR1B, CANX, GNB1, BUB1, INTS8, VPS33A, BAG6, MISP, TAP1, ATP1A1, CCT6A, VAMP8, PABPC1, CKAP4, HSP90AB1, RNF32-DT, RNF130, SMARCC2, SEPTIN9,
UMPS, CTNNB1, EXOC5, HCN2, FANCI, VPS51, GSDME, SEH1L, SMC4, RAPGEF3, ATP6V1A, VTA1, ATP2B4, ERGIC1, ARL1, MDM2, XPO5, CPSF2, SRSF7, HADHA, SLC3A2, AIDA, TRMT1L, DTYMK, LAMTOR1,
ACTN1, HLA-C, POLR3D, PFKP, CLASP1, GULP1, SMARCE1, KPNA2, DDX19B, STX17, POLR1C, USE1, HNRNPC, PLA2G4B, ARF1, NDUFS1, SPECC1, EHD4, BAZ1B, MAPK14, PRKAR1A, HNRNPA1, SART3, HNRNPM, CPM,
NONO, HAUS4, ATL3, SNRNP200, ATAD3C, SMC2, CISD2, IPCEF1, IKBKG, MAPK1, BABAM2, QARS, HSP90AA4P, RAB2A, LGR5, HELLS, LYPD3, PLOD1, DHCR7, MTREX, STAM, TAP2, CWC15, NSF, TSG101,
GNA11, RPS13, GCG, CALR, VPS4A, EEF1G, PRKAR2A, BZW2, CDC42, ATP6V0C, RUVBL2, GNAT3, ALDH18A1, FLOT2, UQCRC2, ELMO2, NUCLEOLIN, SYNE2, RAVER1, PITPNB, DARS1, EIF4G1, HGS, ANXA6, COPB1,
RAN, SERPINB8, SNX13, RPLP0, KNL1, PSMD14, SCP2, CARS1, RHOA, PCBP1, AGPAT5, TUBB, GPRC5A, DNAJA2, ATP2B3, VTI1A, SEC63, STAB1, RAB21, ATP6V0D1, SNRPD3, NUCB2, CDK1, SNAP23, MAPKAPK3,
KIF21A, VAMP7, CCT7, SNPH, DLST, CHD8, RINT1, WASHC5, FKBP8, PDS5B, CUL1, CAPG, ATP6V1C1, PLEKHG3, FSCN1, TUBG1, SH3BP1, MED4, BET1, ARHGAP35, SLC1A5, AP1G1, SMARCA5, CLINT1, RAP1A,
CPNE3, CHD4, USP39, FUS, COMMD3, RAB13, CAPZA1, BRD4, CENPV, NPM1, PTP4A1, LPCAT1, HDAC2, ANXA5, RAP1GDS1, HCN3, HEATR3, SMARCAD1, GNG2, HSP90B1, RAB14, HSPB1, PGAM5, RFC3, KHSRP,
RAB1A, ZNF638, EPS8L3, GFPT1, PPP1CC, HIC2, VIM, DOCK5, CYC1, EXOSC10, ZWINT, DHCR24, GRB2, DHX9, BIN1, MCM6, EPS8, PPM1A, MYO1E, SMAD2, THAP1, HAUS1, CNOT10, MYBBP1A, LCP1,
CCT4, SCYL1, CACYBP, PSEN1, SCAMP1, AIMP1, MAPK3, KTN1, VPS4B, MTOR, PRCC, RNH1, URGCP, CNN2, SNX14, NSMCE3, RBM39, PPFIA1, INTS1, FAF2, WRNIP1, TAF5L, FOLR1, ALDH2, CCND1,
PDCD6IP, RIMS1, NACC1, RAB18, VAMP3, TNFAIP2, SUN2, SNRNP70, ADCY1, CHD3, LANCL1, SNX4, MAP2K4, NCSTN, PSMD2, LRRC8C, CSE1L, HAUS2, PRPF19, CORO7, RACGAP1, ARL2, UNC93B1, SF3A3, HSPA1B,
RBM17, UBN1, SEPTIN7, MYOF, TUBGCP4, MRE11, GRIPAP1, MYO1F, HOOK1, TARS1, ATP4A, SEC61A1, TUBB3, NUP107, PRKDC, TUBB8, EHD1, SMARCC1, EXOC7, ADAM10, STX5, EIF3I, ERCC6L, CHI3L1, PCNT,
LMNA, NCAPD2, MAPRE1, HAUS3, PPA2, PLA2G4A, ADNP, RBBP5, ADCY7, EPS8L2, SRP54, VIPAS39, HSPA12A, CSDE1, BCAP29, DIDO1, SEPTIN2, STOM, NUP155, GNA13, RAB10, OSBPL10, CCDC50, PABPC4, GBF1,
BCAP31, RHOT1, PPP1R7, ADCY2, CYRIB, CDIPT, PKM, RAB17, SLC30A9, NFKB2, SIGMAR1, DGKK, AP2B1, RHOT2, MOSPD2, SMCHD1, RFC5, LENG9, SERPINH1, KIF5B, ANXA9, UBA7, EXOC1, PSMD13, RMND1,
ACOT8, GOSR1, GNB2, PRPF3, ANXA7, RPL13, TBC1D4, EXOC6, STAG2, ACTN4, ARL8A, XRCC6, MAP7, CSNK2A2, ZBTB7C, HAUS7, XPO4, PFKM, VAC14, PRP4K, ARHGEF1, HUWE1, CNOT1, SEC23B, BCCIP,
HNRNPCL1, ACTB, EIF2B1, PLEKHA5, TNPO2, RAB5B, DDX19A, BRD8, TAGLN2, DDX42, ARGLU1, GMPS, ITGB2, ADK, PSMC5, MOGS, TUBB4A, DOCK8, TMOD3, RPS6KA5, ULK3, GNAT2, MAD2L1, USP9X, EHMT1,
CUL4A, BRD2, HSP90AB4P, STAG1, DDB1, RAPGEF4, SIN3A, SFI1, GOPC, RASL11A, UCHL3, GNAI3, MTA3, PPP4R3A, NBN, GNAI1, PTK2B, PLIN3, PSMC6, PIK3C2B, ANAPC1, ATP6V1G1, PPT1, YLPM1, PRMT1,
SPTAN1, SACK1H, ESYT2, ACTL6A, ADRM1, WASL, VAPB, RARS1, CTPS1, GCGR, NRG1, U2AF1, IPO8, UHRF1, DIAPH1, VASP, SACK1B, AFG3L2, HDLBP, TM9SF1, KLC1, ASAH1, CADPS2, ADRB2, EIF3F,
USP8, PRKACB, SPEN, SEPTIN10, TAF15, ARF4, ATAD3A, RGS2, NUP50, TIAL1, SEC31A, SUMO1, RAB9A, SETX, MED12, GTF2I, RTN3, CDC5L, RCN2, SRSF4, HNRNPK, PHB2, AKAP5, SLC25A12, PDHA1,
BUB3, FHOD1, RRM1, RNF17, HNRNPA2B1, EIF4A2, RSU1, MED16, CUL4B, DNAJA1, NEK9, RFX1, PSMC2, RFX5, UBE2S, SNX5, M6PR, SRRM1, COPA, NUDC, TRIM24, BID, HADHB, VCP, KANSL1,
SNX12, KDM1A, KIF5A, HSPA9, AKAP8, USH1C, CAT, MATR3, RCN1, SLC25A33, ACTG1, TTC1, SRSF1, DYNC1LI2, LPCAT2, PSMD12, SFPQ, BLOC1S5, AARS1, GNAT1, TP53BP2, SNRPE, TUFM, ATP2A2, CARD9,
GARS1, SMN2, UBE3C, VARS1, RPL17, SACM1L, GOSR2, RALB, GEMIN6, CAP1, HSPA8, STEAP3, TXLNG, SUGT1, AP3D1, SF3B3, CSTF3, RAB3GAP1, USP10, MSH2, FLNB, SNRPD1, INTS3, RXRB, KIF2A,
HNRNPU, OLA1, SLC25A24, OSBP, SCYL2, TBXA2R, SF3A2, ATXN10, ACTG2, EIF2B2, KIF11, MAP2K3, ELMO3, RBX1, AVPR2, PDCD4, RANBP1, GOLPH3, SEC24C, RAP2B, MCM4, ATP2A3, COLGALT1, AHNAK, CRHR1,
UPF2, COPS5, PLEKHA7, ECT2, PDHB, NUF2, COG4, ACAT2, STXBP2, SNX3, MAD1L1, STAT3, EIF2B4, EEF1D, FASN, ETV6, RABL3, DDX5, GOLIM4, ABCF3, RABAC1, SMC3, RPS6KA1, EIF2S3, RAB6A,
NOMO1, ASPSCR1, VAPA, CDC73, SEPTIN11, EPHA2, CCNB1, ALPP, INTS6, DDOST, NUCB1, TRAP1, HSP90AB2P, STX4, CDKN2AIP, TMED10, DSG2, BZW1, VPS26A, PTK2, FLOT1, ESYT1, IDH2, UBC, GRK2,
RTCB, ARHGAP8, ATM, MAPK8, GDI2, EFTUD2, ANKRD11, YWHAE, ABCF1, CAPN2, ATP6V1E1, CNPY3, DYNC1LI1, STARD10, LGALS1, ADCY9, DSP, EDC4, RANGAP1, SF3B1, PTBP2, TRIM28, TECR, PRMT5, HAUS8,
SEC61B, TUBAL3, IMPDH2, RAB23, GEMIN4, NF1, ATG7, PRAF2, CAMK2D, DDX39B, KLC4, MAP2K7, IQGAP1, SYNCRIP, AP2A1, CHD1L, CFL1, ARFIP1, PICALM, IMMT, LARS1, NCAPH, FYN, VPS37B, DOCK1,
AP1M2, ATAD1, SMARCD1, GSK3B, ERAL1, FGD4, TRIM69, ARHGEF2, DCTN3, SKP1, STOML2, ETS1, LMAN2, PPP2R1A, GLYR1, PLEKHF2

Gene set: GNAS
GNAS complex locus. This locus has a highly complex imprinted expression pattern. It gives rise to maternally, paternally, and biallelically expressed transcripts that are derived from four alternative promoters and 5' exons. Some transcripts contain a differentially methylated region (DMR) at their 5' exons, and this DMR is commonly found in imprinted genes and correlates with transcript expression. An antisense transcript is produced from an overlapping locus on the opposite strand. One of the transcripts produced from this locus, and the antisense transcript, are paternally expressed noncoding RNAs, and may regulate imprinting in this region. In addition, one of the transcripts contains a second overlapping ORF, which encodes a structurally unrelated protein - Alex. Alternative splicing of downstream exons is also observed, which results in different forms of the stimulatory G-protein alpha subunit, a key element of the classical signal transduction pathway linking receptor-ligand interactions with the activation of adenylyl cyclase and a variety of cellular reponses. Multiple transcript variants encoding different isoforms have been found for this gene. Mutations in this gene result in pseudohypoparathyroidism type 1a, pseudohypoparathyroidism type 1b, Albright hereditary osteodystrophy, pseudopseudohypoparathyroidism, McCune-Albright syndrome, progressive osseus heteroplasia, polyostotic fibrous dysplasia of bone, and some pituitary tumors. [provided by RefSeq, Aug 2012] (NCBI Entrez Gene Database, 2778)
Link: http://www.ncbi.nlm.nih.gov/gene/2778
